Organism: Homo sapiens
Source: Enrichr library Rummagene signatures
Set type: gene sets mined from supplementary tables of open-access papers
Resource: https://rummagene.com/

Labelled up (525):
CXXC1, GPS2, SMAD3, NPAS2, BAZ1A, NR0B2, HOXC9, CEBPG, MECP2, NCOR2, ELK1, NBN, HIRA, MAFK, TEAD4, PPARG, INO80, RAD51, ZNF322, TET2, KDM4C, SOX3, SOX2, POU3F1, MEIS1,
NKX3-1, KDM4F, ESRRA, SOX17, NCAPD3, ATF2, PHF20, STAG1, MED1, ZMIZ1, NFATC1, PAXIP1, PSMB1, FOS, NKX2-1, JUNB, KDM4B, ING1, BHLHE40, SRSF2, IKZF3, DPY30, ELK4, BRCA1, GFI1B,
ZIC3, CBX2, TAF1L, POU5F1B, COMMD3-BMI1, SRF, CHD2, EPOP, H3-3A, GLI3, KDM4A, STAT6, CDK9, CHD8, MEF2D, STAT5A, JUND, DNMT3A, REL, JMJD6, GRIP1, FLI1, EOMES, POLR3GL, MBD3,
PARP14, SMC1A, STAT3, MYB, MSL2, ASCL2, RBPJ, TAL1, RARG, CDX2, NELFA, NEUROD1, TCF12, STAG2, CTNNB1, MBD4, MAX, ZFPM1, RFX1, TBX20, PAX3, HOXA9, NIPBL, ATOH1, FOSL2,
DDX5, TCF7, NR1D2, SUV39H2, POLR3D, NPAS4, PHC1, BMI1, PKNOX1, REPIN1, SIN3B, TDG, NR4A1, ELF1, FEZF2, ATF7, YY1, SMARCA4, NEUROD2, AUTS2, MYOG, HRAS, ELL3, NUCKS1, THAP11,
UTF1, ETS2, BACH2, ONECUT1, KAT2B, BARX1, MAFF, ETS1, SUPT6H, GTF2A1, PER2, PAX7, SOX6, CUX2, ELF5, YAP1, JUN, PRDM16, ERG, CSTF3, PRDM5, NFE2, RB1, SOX10, RAD23B,
ZNF335, ZFP57, NCOR1, SRSF1, RUNX1, ZIC2, NR5A2, FOXA1, HAND1, TAF9B, EGR2, CDK8, UBTF, PDX1, MYO1C, VDR, NELFE, NR0B1, SREBF1, RBBP5, LHX3, AEBP2, ESRRB, GSK3B, LBR,
SIRT6, GATA1, NFYC, KDM6A, KAT8, NFIL3, ARID3A, NCOA2, RUVBL1, E4F1, INSM1, ASH2L, EHMT2, OLIG2, SUPT5H, RORC, H2AZ1, AR, DNMT3B, MTA2, ATF4, NR1H2, IKZF1, CTR9, HOXB4,
AHR, MEN1, TBX19, POU3F3, FOXD3, RBFOX2, USF1, DDIT3, TET1, NANOGP1, EP400, KDM5C, KAT5, E2F1, MITF, NR6A1, SIRT1, ATF7IP, HNF1B, BAZ1B, IKZF2, NLRC5, MYCN, MBD2, TNFSF11,
DAXX, KLF4, ASCL1, CTCF, THRB, MAF, TBXT, KDM5B, THRA, NKX6-1, MTOR, TEC, CLEC4F, CEBPB, NFIC, AFF4, KDM3A, TOP2B, RXRG, MAZ, SRC, CBX8, TFAP2C, CREB1, HEXIM1,
BATF, H2AX, CAPG, GRHL2, TBX3, RUNX3, POU5F1, TAF3, AURKB, MEF2A, DNMT3L, TCF7L1, TMPRSS4, USP16, STAT5B, TP53, PAX5, RAG1, TGIF1, FOXO3, MED23, KLF5, ZBTB17, DICER1, SUMO2,
HEY1, RFX5, ATRX, CBX5, ERF, GATA4, CTCFL, PRDM1, BRD2, CHD7, HDAC2, CLOCK, SMAD2, NR3C1, RBPJL, PTF1A, SIX4, NLRP3, POU2F1, HOPX, ATF3, SIX2, KLF15, SUMO1, GTF2E2,
SMARCC2, CRY2, FOXO1, SP1, BRD4, ZNF384, HDAC3, RAG2, GATA3, RAP1A, ASH1L, SOX4, NELFB, DMC1, PRDM7, GTF2F1, SS18, NFE2L2, TWIST1, ELL2, BRD3, POLR2B, SIN3A, FGFR1, IRF8,
SMARCA5, SATB2, BCL11A, USF2, MSX1, TRIM63, BCL6, RXRA, SETDB1, TAF1, KDM2A, CRY1, HDAC1, MYF5, WDR5, E2F3, LYL1, FOXK1, CBFB, NR1D1, LUZP1, LDB1, CBX7, SOX11, RFX6,
MLLT3, GRHL3, SCML2, PWP1, RNF2, PPARGC1A, DMRTB1, SPI1, GABPA, SATB1, HEY2, KMT2C, SMC3, CHD1, MZF1, AICDA, GFI1, EZH2, OGT, POLR3G, DMRT1, ESR1, KDM1A, MSL1, NFYB,
NFIB, RFX2, RCOR1, CDK7, TOP2A, CREBBP, CHRM2, MEF2C, NSL1, TBP, NOTCH1, NR2F2, ISL1, NRF1, FOSB, H1-3, RELA, MCRS1, KDM4E, EED, H1-0, ZFP42, ZFX, SFMBT1, RORA,
ELL, H3-5, TFCP2, RAD21, TET3, NFYA, NKX2-5, MYOD1, ZNF143, FOXL2, MXI1, SUV39H1, CHD4, TCF4, HCFC1, NCOA3, TBX5, TNNI2, LMO2, KDM2B, HELLS, IRF4, EHF, ACTB, PARP1,
NKX3-2, MAPK8, E2F4, SMAD1, POLR3A, PHOX2A, KLF3, PER1, HNRNPL, NCOA1, PAX6, BMAL1, HIF1A, MTF2, ERCC3, KMT2B, TFE3, AFF3, RYBP, STAT1, KMT2A, MED12, ETV2, CRX, SPIB,
HSF1, STAT2, ZC3H11B, CEBPA, TFAP2A, FOXA2, IRF7, GATA6, HNF4A, ZC3H11A, MRTFB, CLK1, IRF1, SUZ12, BRWD1, PHF19, PRDM14, OVOL2, PPARA, STAT4, ZKSCAN1, PITX1, KANSL3, GLI1, POU3F2,
IRF3, KDM6B, TGIF2, MRTFA, SPNS1, ARID1A, SMCHD1, MAFA, FOXP3, RARA, SOX9, GATA2, REST, PRDM4, TRIM33, SMAD4, BATF3, TRIM28, EZH1, MYBL1, RFX3, DZIP3, TEAD2, RELB, ELK3,
NANOG, EBF1, DPPA2, OTX2, PRDM9, HMGA2, JARID2, KDM4D, KDM5A, SMC5, NFATC2, PBX1, NANOGP8, RUNX2, LHX2, ETV6, TBX21, MBD1, HSF2, BCL3, GTF2B, CBX3, SLC5A5, EGR1, KLF1

Gene list: PMC9832098-18 2022 4676 MOESM1 ESM.xlsx-Table S1-Table S1 LISA Results For The Comparison Of Closed DOWN Vs Closed UP Genes In WT Cells
Study: PMC9832098
